Gene set: aggressive periodontitis;
Species: Homo sapiens
Database: Harmonizome dataset GAD Gene-Disease Associations
Description: A periodontitis that is characterized by rapid attachment loss and bone destruction in the presence of little local factors such as dental plaque and dental calculus resulting in inflammation and a loss of periodontium. (Human Disease Ontology, DOID_1474)
Set type: disease
Association: gene-disease associations curated from genetic association studies
Measurement: genetic association by data aggregation from genome-wide association and other genetic association studies

Genes (7):
IL1RN, CKAP2L, IL1A, TLR4, IL1B, IL18, S100A8
